# ZNF701 (zinc finger protein 701)

Organism: Homo sapiens
Source: ChEA3 tissue library, fibroblast
Content: genes co-expressed with the factor in samples of this tissue

Co-expressed genes (300):
RP11-112J1.1, TMEM273, ZNF536, AP000357.4, AMMECR1L, RPS4XP3, ATG4A, RP11-34P1.1, ZC3H8, CFAP74, RIMKLA, MUC5B, A1CF, PLA2G10, PLA2G5, MPPE1, ANKFN1, TMEM233, UBE2M, GOLGA8G, ADAM29, ZNF605, FUT2BP, GPAT3, USP3,
TAF1, RP11-435I10.4, C1orf94, ALG3, CALCB, COX15, HMGB1P8, RPL15P2, CNOT6, RP11-133K1.1, PAPOLB, RP11-111H13.1, ATG10, PDE4C, WNT7B, SPOP, RASD2, KCTD19, POLD4, KCNJ10, HAP1, GOSR2, FBXO24, CABLES2, INO80B,
TARM1, LUC7L, TTC22, VTI1A, CYP3A43, MYCBPAP, DNAAF4, CSF3R, BICDL1, RAB3IP, BORCS7, RP11-74C1.2, RP11-15G8.1, RP11-819M15.2, RUNDC1, MCF2L2, INTS3, ERMN, LPP, CLGN, PAQR7, CSAD, KLHL6, CTD-2521M24.4, TCEAL4,
LIMCH1, EIF1AXP1, PPHLN1, C22orf39, RP11-153I24.5, SLC35E4, CMB9-14B22.1, RP13-130D24.1, GPX2, WFDC8, RP11-889L3.1, FUT9, WBP4, FPR1, CABP4, CTD-2375G15.1, C1orf159, RPL10AP6, TAS2R50, GLIS1, FAH, POLR3E, GTF2IP11, AC012454.4, SFPQ,
NIBAN3, ZNF620, USP6, TTC8, ZNF675, PRAM1, RP11-297L17.6, TDRD12, KRT42P, BCAS4, RP1-232L24.2, CCL22, CFAP97D1, SNX20, ISG20L2, MT1F, ZNF674, LINC03042, NIP7, SLC13A5, KBTBD12, POTEI, TERB1, GREB1, EOLA2,
RP11-69I13.1, CBR4, COX6A1P2, FCN1, AURKA, CTD-2528L19.3, AMN1, PLD4, SMARCD3, FBXL8, MND1, SDHAP1, SCAND2P, RPS6P20, CSRP3, FSAF1, GPR82, PHYHD1, RPS27P5, PDZD2, RP11-160A9.3, RP4-613B23.5, NDRG2, RPS27A, RP11-864N7.2,
PRKAG2, RPS17P15, SFR1, AGMO, BNIP3P37, CCDC162P, WTIP, TMEM145, SAT2, COA1, FNBP1, IPO5P1, PALB2, CATSPERG, NOS1, NYX, PRELID3BP4, SLC18B1, RIOK3, POLN, ERN2, EIF4BP1, RP11-252A24.2, ASB18, CCDC122,
PFAS, NSMCE2, SLC26A8, ACOT7, RP11-9E13.4, CYP4B1, SYTL1, ZNF37A, SFXN2, CCDC198, ITK, KCNJ12, RAB21, DRC3, RP11-49K24.6, SLC22A5, RP11-307F22.2, ZNF619, BPHL, TSPAN16, GOT1, STAG3L3, SREK1, GNRHR2, FASTKD5,
TSLIG3C, SUN3, ZNF445, OR5B21, GFI1B, RPL9P16, SAP30, RP11-190A12.7, TSEN15, PLEKHA1, RP11-680E19.2, CEP63, XRCC2, STK4, SMUG1, YY2, MRPL47, XIAP, IGSF6, ZNF442, AC005488.11, RP11-18M17.1, CFAP69, TRMT10B, DNAJC22,
PRSS3P1, MYLK3, ABHD1, MRPS25, NTPCR, RP11-444B24.2, SAP130, OPA3, ZNF773, PPP5D1P, UBE2CP4, LRRC74B, HERC2P5, TDH, ZNF471, ZNF486, APOOP4, ISL1, LRRC28, OR13I1P, RP11-208P4.1, SKA1, RP11-959F10.4, HERC2P8, C12orf60,
MIS18BP1, ZNF785, RP11-184J23.2, FCAR, DLEU1, LYRM4, SGO2, CCNB3P1, CA5A, SMG1P7, RUNDC3A, CD2AP, RP11-33I11.3, SRP19, SULT1C2, RPL12P38, CTA-150C2.20, ASB3, ZNF716, ZNF829, SHROOM4, EYS, REX1BD, RP11-124D2.7, RP11-565J7.1,
PGAM1, RP11-57A24.2, NECAB1, MTFMT, AC110926.4, OGFOD1P1, CBX5, AC092642.1, ZNF383, PKD1L2, FFAR4, PLEKHG3, SPRTN, PIGBOS1, ZNF529, RP11-153M7.3, L2HGDH, SIGLEC11, BAG5, TTC16, DND1, FAM221A, PCDHA4, RNF39, ZNF233
